Transcription factor: Yy1 (YY1 transcription factor)
Species: Mus musculus
Database: TransmiR v3, ChIP-seq

Level 1: binding at a predicted promoter (156):
mmu-mir-429, mmu-mir-292a, mmu-mir-7023, mmu-mir-7055, mmu-mir-290a, mmu-mir-7119, mmu-mir-497b, mmu-mir-6977, mmu-mir-20a, mmu-mir-7085, mmu-mir-6896, mmu-mir-293, mmu-mir-497a, mmu-mir-12191, mmu-mir-3087, mmu-mir-212, mmu-mir-338, mmu-mir-6546, mmu-mir-12185, mmu-mir-124-2, mmu-mir-9768, mmu-mir-350, mmu-mir-12187, mmu-mir-7b, mmu-mir-12186,
mmu-mir-5119, mmu-mir-146b, mmu-mir-7658, mmu-mir-12180, mmu-mir-6369, mmu-mir-294, mmu-mir-92a-1, mmu-mir-1191b, mmu-mir-5129, mmu-mir-7060, mmu-mir-6957, mmu-mir-5126, mmu-mir-12193, mmu-mir-8116, mmu-mir-3086, mmu-mir-185, mmu-mir-12194, mmu-mir-7655, mmu-mir-6988, mmu-mir-10b, mmu-mir-195a, mmu-mir-503, mmu-mir-7004, mmu-mir-8104, mmu-mir-200b,
mmu-mir-8091, mmu-mir-12206, mmu-mir-187, mmu-mir-3079, mmu-mir-219a-1, mmu-mir-1970c, mmu-mir-5136, mmu-mir-7039, mmu-mir-3075, mmu-mir-200c, mmu-let-7c-1, mmu-mir-130c, mmu-mir-7040, mmu-mir-5627, mmu-mir-21a, mmu-mir-6960, mmu-mir-138-2, mmu-mir-200a, mmu-mir-132, mmu-mir-1946b, mmu-mir-326, mmu-mir-141, mmu-mir-718, mmu-mir-12178, mmu-mir-8109,
mmu-mir-1901, mmu-mir-488, mmu-mir-7000, mmu-mir-1192, mmu-mir-23a, mmu-mir-3083b, mmu-mir-142a, mmu-mir-1956, mmu-mir-3473c, mmu-mir-3057, mmu-mir-5615-1, mmu-mir-8099-1, mmu-mir-12202, mmu-mir-9b-3, mmu-mir-24-2, mmu-mir-6919, mmu-mir-7671, mmu-mir-291a, mmu-mir-3073b, mmu-mir-351, mmu-mir-7088, mmu-mir-7216, mmu-mir-5128, mmu-mir-5103, mmu-mir-339,
mmu-mir-5104b, mmu-mir-7025, mmu-mir-762, mmu-mir-19b-1, mmu-mir-8096, mmu-mir-695, mmu-mir-181c, mmu-mir-615, mmu-mir-6539, mmu-mir-8115, mmu-mir-8105, mmu-mir-6236, mmu-mir-27a, mmu-mir-6903, mmu-mir-484, mmu-mir-291b, mmu-mir-12197, mmu-mir-5112, mmu-mir-1231, mmu-mir-18a, mmu-mir-7240, mmu-mir-9718, mmu-mir-181d, mmu-mir-12192, mmu-mir-19a,
mmu-mir-8111, mmu-mir-10a, mmu-mir-9-3, mmu-mir-3083, mmu-mir-6376, mmu-mir-23b, mmu-mir-1945, mmu-mir-652, mmu-mir-1271, mmu-mir-99a, mmu-mir-701, mmu-mir-24-1, mmu-mir-142b, mmu-mir-1983, mmu-mir-5620, mmu-mir-7117, mmu-mir-126a, mmu-mir-3104, mmu-mir-101c, mmu-let-7c-2, mmu-mir-27b, mmu-mir-322, mmu-mir-342, mmu-mir-12188, mmu-mir-3099,
mmu-let-7b, mmu-mir-295, mmu-mir-3085, mmu-mir-1970b, mmu-mir-3067, mmu-mir-17

Level 2: binding at a promoter supported by high-throughput data (517):
mmu-let-7a-1, mmu-let-7d, mmu-let-7f-1, mmu-let-7f-2, mmu-let-7g, mmu-let-7i, mmu-mir-101a, mmu-mir-101b, mmu-mir-103-1, mmu-mir-103-2, mmu-mir-106b, mmu-mir-1188, mmu-mir-1190, mmu-mir-1191a, mmu-mir-1193, mmu-mir-1197, mmu-mir-1198, mmu-mir-1247, mmu-mir-1249, mmu-mir-127, mmu-mir-128-1, mmu-mir-1291, mmu-mir-1306, mmu-mir-130a, mmu-mir-130b,
mmu-mir-134, mmu-mir-136, mmu-mir-139, mmu-mir-148a, mmu-mir-148b, mmu-mir-149, mmu-mir-153, mmu-mir-154, mmu-mir-15b, mmu-mir-16-2, mmu-mir-182, mmu-mir-183, mmu-mir-1839, mmu-mir-1843a, mmu-mir-1843b, mmu-mir-186, mmu-mir-188, mmu-mir-1892, mmu-mir-1893, mmu-mir-1894, mmu-mir-1898, mmu-mir-1902, mmu-mir-1906-1, mmu-mir-191, mmu-mir-1929,
mmu-mir-1930, mmu-mir-1931, mmu-mir-1933, mmu-mir-1934, mmu-mir-1936, mmu-mir-1938, mmu-mir-193a, mmu-mir-1947, mmu-mir-1949, mmu-mir-1950, mmu-mir-1951, mmu-mir-1957a, mmu-mir-1958, mmu-mir-1960, mmu-mir-1964, mmu-mir-1967, mmu-mir-1968, mmu-mir-1982, mmu-mir-207, mmu-mir-210, mmu-mir-219b, mmu-mir-219c, mmu-mir-22, mmu-mir-25, mmu-mir-26a-2,
mmu-mir-26b, mmu-mir-2861, mmu-mir-297a-2, mmu-mir-297a-3, mmu-mir-297a-4, mmu-mir-297b, mmu-mir-297c, mmu-mir-299a, mmu-mir-29b-2, mmu-mir-29c, mmu-mir-300, mmu-mir-301a, mmu-mir-301b, mmu-mir-3060, mmu-mir-3061, mmu-mir-3064, mmu-mir-3066, mmu-mir-3068, mmu-mir-3069, mmu-mir-3070-1, mmu-mir-3070-2, mmu-mir-3072, mmu-mir-3076, mmu-mir-3077, mmu-mir-3082,
mmu-mir-3084-1, mmu-mir-3084-2, mmu-mir-3088, mmu-mir-3091, mmu-mir-3092, mmu-mir-3094, mmu-mir-3097, mmu-mir-3098, mmu-mir-30c-1, mmu-mir-30d, mmu-mir-30e, mmu-mir-3101, mmu-mir-3102, mmu-mir-3103, mmu-mir-3108, mmu-mir-3112, mmu-mir-3113, mmu-mir-32, mmu-mir-320, mmu-mir-323, mmu-mir-324, mmu-mir-329, mmu-mir-33, mmu-mir-330, mmu-mir-331,
mmu-mir-337, mmu-mir-341, mmu-mir-343, mmu-mir-345, mmu-mir-3473a, mmu-mir-3473d, mmu-mir-3473e, mmu-mir-3473g, mmu-mir-3474, mmu-mir-3535, mmu-mir-3569, mmu-mir-3572, mmu-mir-361, mmu-mir-3618, mmu-mir-362, mmu-mir-369, mmu-mir-370, mmu-mir-376a, mmu-mir-376b, mmu-mir-376c, mmu-mir-377, mmu-mir-378a, mmu-mir-379, mmu-mir-380, mmu-mir-381,
mmu-mir-382, mmu-mir-3960, mmu-mir-409, mmu-mir-410, mmu-mir-411, mmu-mir-412, mmu-mir-423, mmu-mir-425, mmu-mir-431, mmu-mir-432, mmu-mir-433, mmu-mir-434, mmu-mir-453, mmu-mir-466a, mmu-mir-466b-1, mmu-mir-466b-2, mmu-mir-466b-3, mmu-mir-466b-4, mmu-mir-466b-5, mmu-mir-466b-6, mmu-mir-466b-7, mmu-mir-466b-8, mmu-mir-466c-1, mmu-mir-466c-2, mmu-mir-466c-3,
mmu-mir-466d, mmu-mir-466e, mmu-mir-466f-1, mmu-mir-466f-2, mmu-mir-466f-3, mmu-mir-466g, mmu-mir-466h, mmu-mir-466l, mmu-mir-466m, mmu-mir-466n, mmu-mir-466o, mmu-mir-466p, mmu-mir-467a-1, mmu-mir-467a-10, mmu-mir-467a-2, mmu-mir-467a-3, mmu-mir-467a-4, mmu-mir-467a-5, mmu-mir-467a-6, mmu-mir-467a-7, mmu-mir-467a-8, mmu-mir-467a-9, mmu-mir-467b, mmu-mir-467c, mmu-mir-467d,
mmu-mir-467e, mmu-mir-485, mmu-mir-486b, mmu-mir-487b, mmu-mir-491, mmu-mir-493, mmu-mir-494, mmu-mir-495, mmu-mir-496a, mmu-mir-500, mmu-mir-501, mmu-mir-5046, mmu-mir-5098, mmu-mir-5100, mmu-mir-5101, mmu-mir-5106, mmu-mir-5113, mmu-mir-5114, mmu-mir-5116, mmu-mir-5120, mmu-mir-5121, mmu-mir-5122, mmu-mir-5123, mmu-mir-5125, mmu-mir-5130,
mmu-mir-5131, mmu-mir-5132, mmu-mir-5133, mmu-mir-5134, mmu-mir-532, mmu-mir-539, mmu-mir-540, mmu-mir-541, mmu-mir-543, mmu-mir-544, mmu-mir-546, mmu-mir-5616, mmu-mir-5618, mmu-mir-5619, mmu-mir-5621, mmu-mir-5622, mmu-mir-5623, mmu-mir-5625, mmu-mir-5710, mmu-mir-598, mmu-mir-6241, mmu-mir-6345, mmu-mir-6359, mmu-mir-6371, mmu-mir-6374,
mmu-mir-6384, mmu-mir-6387, mmu-mir-6391, mmu-mir-6399, mmu-mir-6400, mmu-mir-6402, mmu-mir-6403, mmu-mir-6405, mmu-mir-6407, mmu-mir-6418, mmu-mir-6516, mmu-mir-654, mmu-mir-6541, mmu-mir-664, mmu-mir-665, mmu-mir-666, mmu-mir-667, mmu-mir-668, mmu-mir-669a-1, mmu-mir-669a-10, mmu-mir-669a-11, mmu-mir-669a-12, mmu-mir-669a-2, mmu-mir-669a-3, mmu-mir-669a-4,
mmu-mir-669a-5, mmu-mir-669a-6, mmu-mir-669a-7, mmu-mir-669a-8, mmu-mir-669a-9, mmu-mir-669b, mmu-mir-669c, mmu-mir-669d, mmu-mir-669d-2, mmu-mir-669e, mmu-mir-669f, mmu-mir-669g, mmu-mir-669h, mmu-mir-669i, mmu-mir-669j, mmu-mir-669k, mmu-mir-669l, mmu-mir-669m-1, mmu-mir-669m-2, mmu-mir-669o, mmu-mir-669p-1, mmu-mir-669p-2, mmu-mir-671, mmu-mir-673, mmu-mir-676,
mmu-mir-6769b, mmu-mir-677, mmu-mir-678, mmu-mir-679, mmu-mir-686, mmu-mir-688, mmu-mir-6897, mmu-mir-6898, mmu-mir-6899, mmu-mir-6900, mmu-mir-6902, mmu-mir-6904, mmu-mir-6905, mmu-mir-6907, mmu-mir-6908, mmu-mir-6910, mmu-mir-6911, mmu-mir-6912, mmu-mir-6913, mmu-mir-6914, mmu-mir-6915, mmu-mir-6916, mmu-mir-6918, mmu-mir-692-1, mmu-mir-6920,
mmu-mir-6921, mmu-mir-6922, mmu-mir-6925, mmu-mir-6926, mmu-mir-6927, mmu-mir-6928, mmu-mir-6929, mmu-mir-693, mmu-mir-6930, mmu-mir-6931, mmu-mir-6932, mmu-mir-6933, mmu-mir-6934, mmu-mir-6935, mmu-mir-6936, mmu-mir-6937, mmu-mir-6938, mmu-mir-6940, mmu-mir-6944, mmu-mir-6946, mmu-mir-6947, mmu-mir-6948, mmu-mir-6951, mmu-mir-6952, mmu-mir-6953,
mmu-mir-6954, mmu-mir-6955, mmu-mir-6956, mmu-mir-6958, mmu-mir-6959, mmu-mir-6961, mmu-mir-6962, mmu-mir-6964, mmu-mir-6965, mmu-mir-6966, mmu-mir-6967-1, mmu-mir-6967-2, mmu-mir-6968, mmu-mir-697, mmu-mir-6970, mmu-mir-6971, mmu-mir-6975, mmu-mir-6976, mmu-mir-6979, mmu-mir-698, mmu-mir-6984, mmu-mir-6986, mmu-mir-6987, mmu-mir-6990, mmu-mir-6992,
mmu-mir-6993, mmu-mir-6994, mmu-mir-6996, mmu-mir-6997, mmu-mir-6998, mmu-mir-6999, mmu-mir-700, mmu-mir-7001, mmu-mir-7002, mmu-mir-7003, mmu-mir-7005, mmu-mir-7006, mmu-mir-7008, mmu-mir-7009, mmu-mir-7012, mmu-mir-7013, mmu-mir-7015, mmu-mir-7016, mmu-mir-7017, mmu-mir-7018, mmu-mir-7019, mmu-mir-702, mmu-mir-7020, mmu-mir-7021, mmu-mir-7022,
mmu-mir-7024, mmu-mir-7026, mmu-mir-7027, mmu-mir-7028, mmu-mir-7029, mmu-mir-7030, mmu-mir-7031, mmu-mir-7032, mmu-mir-7033, mmu-mir-7034, mmu-mir-7036a, mmu-mir-7036b, mmu-mir-7037, mmu-mir-7038, mmu-mir-704, mmu-mir-7041, mmu-mir-7042, mmu-mir-7043, mmu-mir-7045, mmu-mir-7046, mmu-mir-7049, mmu-mir-705, mmu-mir-7051, mmu-mir-7052, mmu-mir-7053,
mmu-mir-7054, mmu-mir-7059, mmu-mir-706, mmu-mir-7064, mmu-mir-7065, mmu-mir-7067, mmu-mir-7068, mmu-mir-7069, mmu-mir-707, mmu-mir-7070, mmu-mir-7071, mmu-mir-7073, mmu-mir-7074, mmu-mir-7075, mmu-mir-7077, mmu-mir-7078, mmu-mir-7079, mmu-mir-7081, mmu-mir-7082, mmu-mir-7083, mmu-mir-7087, mmu-mir-7089, mmu-mir-709, mmu-mir-7090, mmu-mir-7115,
mmu-mir-7116, mmu-mir-7118, mmu-mir-717, mmu-mir-719, mmu-mir-721, mmu-mir-7212, mmu-mir-7214, mmu-mir-7219, mmu-mir-7225, mmu-mir-7227, mmu-mir-7236, mmu-mir-7237, mmu-mir-7238, mmu-mir-744, mmu-mir-7578, mmu-mir-758, mmu-mir-760, mmu-mir-761, mmu-mir-763, mmu-mir-7646, mmu-mir-7647, mmu-mir-7648, mmu-mir-7650, mmu-mir-7651, mmu-mir-7652,
mmu-mir-7653, mmu-mir-7654, mmu-mir-7657, mmu-mir-7660, mmu-mir-7661, mmu-mir-7662, mmu-mir-7663, mmu-mir-7664, mmu-mir-7665, mmu-mir-7666, mmu-mir-7667, mmu-mir-7668, mmu-mir-7669, mmu-mir-7670, mmu-mir-7672, mmu-mir-7673, mmu-mir-7674, mmu-mir-7675, mmu-mir-7677, mmu-mir-7682, mmu-mir-770, mmu-mir-7a-1, mmu-mir-8090, mmu-mir-8092, mmu-mir-8093,
mmu-mir-8094, mmu-mir-8097, mmu-mir-8098, mmu-mir-8100, mmu-mir-8101, mmu-mir-8102, mmu-mir-8106, mmu-mir-8107, mmu-mir-8108, mmu-mir-8112, mmu-mir-8114, mmu-mir-8118, mmu-mir-877, mmu-mir-882, mmu-mir-93, mmu-mir-96, mmu-mir-98
